Gene set: cytip
Species: Homo sapiens
Database: Harmonizome dataset GeneRIF Biological Term Annotations
Description: cytohesin 1 interacting protein. The protein encoded by this gene contains 2 leucine zipper domains and a putative C-terminal nuclear targeting signal, but does not have any hydrophobic regions. This protein is expressed weakly in resting NK and T cells. The encoded protein modulates the activation of ARF genes by CYTH1. This protein interacts with CYTH1 and SNX27 proteins and may act to sequester CYTH1 protein in the cytoplasm.[provided by RefSeq, Aug 2008] (NCBI Entrez Gene Database, 9595)
Set type: biological term
Association: gene-biological term associations from literature-supported statements describing functions of genes
Measurement: association by literature curation

Genes (3):
- SOCS1 (suppressor of cytokine signaling 1)
- CYTIP (cytohesin 1 interacting protein)
- CYTH1 (cytohesin 1)
